PMC6989314 F4
Homo sapiens, Enrichr library PFOCR Pathways 2023

Study: PMC6989314
Set type: genes read from a pathway figure of a published paper
Resource: https://pfocr.wikipathways.org/

Genes (9):
- BUB1 (BUB1 mitotic checkpoint serine/threonine kinase)
- BUB3 (BUB3 mitotic checkpoint protein)
- CDK2 (cyclin dependent kinase 2)
- CDK7 (cyclin dependent kinase 7)
- MAK (male germ cell associated kinase)
- MYT1 (myelin transcription factor 1)
- PCNA (proliferating cell nuclear antigen)
- SKP2 (S-phase kinase associated protein 2)
- SMC3 (structural maintenance of chromosomes 3)
